co-transcriptional mRNA 3'-end processing, cleavage and polyadenylation pathway
Sus scrofa, Gene Ontology annotations

Any process involved in transcription termination-coupled 3' processing of RNA polymerase II mRNA transcripts by the 3' end cleavage and addition of a poly(A) tail.

Identifier: GO:0180010
Synonyms: cotranscriptional 3' processing of RNA polymerase II mRNA transcripts
Parent terms: is a mRNA 3'-end processing; is a co-transcriptional RNA 3'-end processing, cleavage and polyadenylation pathway
Aspect: biological process
Evidence codes: IBA biological aspect of ancestor; IEA electronic annotation

Genes annotated directly (3):
- CPSF7 (cleavage and polyadenylation specific factor 7): involved in, IEA
- CSTF3 (cleavage stimulation factor subunit 3): involved in, IBA; IEA
- TUT1 (terminal uridylyl transferase 1, U6 snRNA-specific): involved in, IEA

Genes annotated directly: involved in, IBA (5):
F1RF63, A0A4X1STL2, F1RF65, A0A8W4FAN2, SSU72
